# multisystem proteinopathy

Organism: Danio rerio
Source: Alliance of Genome Resources disease annotations
Evidence codes: IEA electronic annotation

A motor neuron disease that has material basis in some inheritance and affects muscle, bone, and the nervous system.

Associated genes (1):
- yars1 (tyrosyl-tRNA synthetase 1): implicated via orthology, IEA based on TYS1 (Sce)

Identifier: DOID:070355
Parent terms: is a motor neuron disease
